# arginine binding

Organism: Arabidopsis thaliana
Source: Gene Ontology annotations
Aspect: molecular function
Evidence codes: IDA direct assay

Binding to 2-amino-5-(carbamimidamido)pentanoic acid.

Genes annotated directly (1):
- NAGK (N-acetyl-l-glutamate kinase): enables, IDA PMID:17913711

Identifier: GO:0034618
Synonyms: Arg binding
Parent terms: is a amino acid binding; is a carboxylic acid binding; is a cation binding
